Organism: Rattus norvegicus
Source: Reactome, Enrichment Map gene sets
Note: members projected from human orthologs

Genes (3):
- Tjp1 (tight junction protein 1)
- Gja1 (gap junction protein, alpha 1)
- Src (SRC proto-oncogene, non-receptor tyrosine kinase)

Pathway: Regulation of gap junction activity
Identifier: R-RNO-191650.1
